ubiquitin-like modifier activating enzyme activity
Caenorhabditis elegans, Gene Ontology annotations

Catalysis of the activation of small proteins, such as ubiquitin or ubiquitin-like proteins, through the formation of an ATP-dependent high-energy thiolester bond.

Identifier: GO:0008641
Parent terms: is a ligase activity, forming carbon-sulfur bonds; is a catalytic activity, acting on a protein; is a ATP-dependent activity
Child terms with annotated genes: ubiquitin activating enzyme activity (1); Atg12 activating enzyme activity (1); Atg8 activating enzyme activity (1); NEDD8 activating enzyme activity (2); SUMO activating enzyme activity (2); URM1 activating enzyme activity (1); UFM1 activating enzyme activity (1)
Aspect: molecular function
Evidence codes: IEA electronic annotation

Genes annotated directly: enables, IEA (8):
- aos-1 (SUMO-activating enzyme subunit aos-1)
- atg-7 (Ubiquitin-like modifier-activating enzyme ATG7)
- moc-3 (Molybdopterin-synthase sulfurtransferase)
- rfl-1 (NEDD8-activating enzyme E1 catalytic subunit)
- uba-1 (E1 ubiquitin-activating enzyme)
- uba-2 (SUMO-activating enzyme subunit uba-2)
- uba-5 (Ubiquitin-like modifier-activating enzyme 5)
- ula-1 (NEDD8-activating enzyme E1 regulatory subunit)
